Plasmodium falciparum K1: curated Gene Ontology annotations
Source: UniProt-GOA
Evidence codes: EXP inferred from experiment; IDA direct assay; IPI physical interaction; ISS sequence or structural similarity

fructose 1,6-bisphosphate metabolic process (biological process, GO:0030388)
- FBPA (Fructose-bisphosphate aldolase): involved in, IDA PMID:2204832; involved in, IDA PMID:3285469

glycolytic process (biological process, GO:0006096)
- FBPA: involved in, IDA PMID:3285469; involved in, IDA PMID:2204832

positive regulation of DNA-directed DNA polymerase activity (biological process, GO:1900264)
- PCNA1 (DNA sliding clamp PCNA1): involved in, IDA PMID:26911594

protein homotetramerization (biological process, GO:0051289)
- FBPA: involved in, IDA PMID:3285469; involved in, IDA PMID:2204832

DNA polymerase activity (molecular function, GO:0034061)
- POLD (DNA polymerase delta catalytic subunit): enables, EXP PMID:26911594

DNA polymerase processivity factor activity (molecular function, GO:0030337)
- PCNA1: enables, IDA PMID:26911594

DNA-directed DNA polymerase activity (molecular function, GO:0003887)
- POLD: enables, IDA PMID:26911594

GTPase activity (molecular function, GO:0003924)
- P14642 (Tubulin alpha chain): enables, ISS

RNA polymerase II CTD heptapeptide repeat kinase activity (molecular function, GO:0008353)
- CRK2 (Cyclin-dependent kinase 2 homolog): enables, ISS

actin binding (molecular function, GO:0003779)
- FBPA: enables, IDA PMID:2204832

fructose-bisphosphate aldolase activity (molecular function, GO:0004332)
- FBPA: enables, IDA PMID:3285469; enables, IDA PMID:2204832

glutathione-disulfide reductase (NADPH) activity (molecular function, GO:0004362)
- GR (Glutathione reductase): enables, EXP PMID:8631352; enables, EXP PMID:12729762

protein binding (molecular function, GO:0005515)
- FBPA: enables, IPI with UniProtKB:P02730 PMID:2204832

protein serine kinase activity (molecular function, GO:0106310)
- CDPK1 (Calcium-dependent protein kinase 1): enables, EXP PMID:8440720; enables, EXP PMID:8142371
- CRK2: enables, EXP PMID:8844681; enables, EXP PMID:14604523
- CDPK2 (Calcium-dependent protein kinase 2): enables, EXP PMID:9247932

chromosome (cellular component, GO:0005694)
- PCNA1: located in, ISS

cytoplasm (cellular component, GO:0005737)
- GR: located in, ISS
- CDPK1: located in, ISS
- FBPA: located in, ISS
- CRK2: located in, ISS
- PCNA1: located in, ISS

delta DNA polymerase complex (cellular component, GO:0043625)
- POLD: part of, IDA PMID:26911594

extracellular region (cellular component, GO:0005576)
- MSP1 (Merozoite surface protein 1): located in, ISS

host cell plasma membrane (cellular component, GO:0020002)
- CDPK1: located in, ISS
- FBPA: located in, IDA PMID:2204832

membrane (cellular component, GO:0016020)
- CDPK1: located in, EXP PMID:7808482
- FBPA: located in, ISS

nucleus (cellular component, GO:0005634)
- POLD: located in, ISS
- PCNA1: located in, ISS

plasma membrane (cellular component, GO:0005886)
- MSP1: located in, ISS
- CDPK1: located in, ISS
- MSP2 (Merozoite surface protein 2): located in, ISS

symbiont-containing vacuole membrane (cellular component, GO:0020005)
- CDPK1: located in, ISS

vacuolar membrane (cellular component, GO:0005774)
- MSP1: located in, ISS
